cardioencephalomyopathy, fatal infantile, due to cytochrome c oxidase deficiency 2
Homo sapiens, GenCC gene-disease validity submissions

Identifier: MONDO:0014051

Genes (1):
- COX15 (cytochrome c oxidase assembly factor COX15): moderate (autosomal recessive, Ambry Genetics); strong (autosomal recessive, Labcorp Genetics (formerly Invitae)) PMID:15863660 PMID:21412973; definitive (autosomal recessive, G2P)
